Phenotype: decreased heart left ventricle posterior wall thickness
Species: Mus musculus
Database: Mouse Genome Informatics, Mammalian Phenotype annotations of single-gene genotypes
Description: decrease in the depth of the cardiac wall on the posterior side of the heart left ventricle
Identifier: MP:0014316
Synonyms: reduced heart left ventricle posterior wall thickness; thin cardiac left ventricular posterior wall
Parent terms: is a decreased heart left ventricle wall thickness

Genes whose perturbation gives this phenotype (12):
- Aars1 (alanyl-tRNA synthetase 1): Aars1<sti>/Aars1<tm1Slac> PMID:25422440
- Agtr2 (angiotensin II receptor, type 2): Agtr2<tm1Tin>/Y PMID:10930448
- Cav1 (caveolin 1, caveolae protein): Cav1<tm1Krc>/Cav1<tm1Krc> PMID:12177436
- Il6 (interleukin 6): Il6<tm1Kopf>/Il6<tm1Kopf> PMID:19234091
- Klk1 (kallikrein 1): Klk1<tm1Pmtn>/Klk1<tm1Pmtn> PMID:11226291
- Ldb3 (LIM domain binding 3): Ldb3<tm6.2Chen>/Ldb3<tm6.2Chen> PMID:21303826
- Nos3 (nitric oxide synthase 3, endothelial cell): Nos3<tm1Unc>/Nos3<tm1Unc> PMID:15350840
- Ptpn11 (protein tyrosine phosphatase, non-receptor type 11): Ptpn11<tm1.1Ics>/Ptpn11<+> PMID:25288766
- Scube3 (signal peptide, CUB domain, EGF-like 3): Scube3<m1Mhda>/Scube3<m1Mhda> PMID:27815347
- Synm (synemin, intermediate filament protein): Synm<tm1.1(KOMP)Vlcg>/Synm<tm1.1(KOMP)Vlcg> PMID:29247678
- Tnni3k (TNNI3 interacting kinase): Tnni3k<B>/Tnni3k<B> PMID:37628941
- Trim54 (tripartite motif-containing 54): Trim54<tm1Eno>/Trim54<tm1Eno> PMID:17360532
